# DNA ligase III-XRCC1 complex

Organism: Mus musculus
Source: Gene Ontology annotations
Aspect: cellular component
Evidence codes: ISO sequence orthology

A protein complex that contains DNA ligase III and XRCC1, and is involved in base excision repair.

Genes annotated directly (1):
- Lig3 (ligase III, DNA, ATP-dependent): part of, ISO

Identifier: GO:0070421
Parent terms: is a nuclear protein-containing complex; is a catalytic complex
